Gene set: ANOPHTHALMIA-MICROPHTHALMIA SYNDROME
Species: Homo sapiens
Database: Enrichr library ClinVar 2025
Set type: genes associated with a disease
Resource: https://www.ncbi.nlm.nih.gov/clinvar/

Genes (11):
OTX2, VSX2, PTCH1, TAMALIN, PAX6, CHRD, NDST2, SIX6, PLXNC1, FZR1, NOTCH4
